# carnosine N-methyltransferase activity

Organism: Xenopus tropicalis
Source: Gene Ontology annotations
Aspect: molecular function
Evidence codes: IBA biological aspect of ancestor; IEA electronic annotation

Catalysis of the reaction: S-adenosyl-L-methionine + carnosine = S-adenosyl-L-homocysteine + anserine + H+.

Genes annotated directly (1):
- carnmt1 (carnosine N-methyltransferase 1): enables, IEA; IBA

Identifier: GO:0030735
Parent terms: is a S-adenosylmethionine-dependent methyltransferase activity
